Organism: Saccharomyces cerevisiae S288C
Source: Alliance of Genome Resources disease annotations
Evidence codes: IEA electronic annotation

Associated genes (2):
- RPS14B (40S ribosomal protein uS11 RPS14B): implicated via orthology, IEA based on RPS14 (Hsa)
- RPS14A (40S ribosomal protein uS11 RPS14A): implicated via orthology, IEA based on RPS14 (Hsa)

Disease: chromosome 5q deletion syndrome
A chromosomal deletion syndrome characterized by severe macrocytic anemia erythroid hypoplasia in the bone marrow, hypolobated micromegakaryocytes and that has material basis in somatic deletion of 1 allele of the RPS14, MIR145, MIR146A and/or DDX41 genes on chromosome 5q.
Identifier: DOID:0090016
Synonyms: 5q deletion syndrome; 5q- syndrome; 5q- syndrome, refractory macrocytic anemia due to 5q deletion; MYELODYSPLASTIC SYNDROME ASSOCIATED WITH ISOLATED DEL(5Q); myelodysplastic syndrome associated with isolated del(5q) chromosome abnormality
Parent terms: is a chromosomal deletion syndrome; is a macrocytic anemia
